cellular response to steroid hormone stimulus
Mus musculus, Gene Ontology annotations

Any process that results in a change in state or activity of a cell (in terms of movement, secretion, enzyme production, gene expression, etc.) as a result of a steroid hormone stimulus.

Identifier: GO:0071383
Parent terms: is a cellular response to hormone stimulus; is a response to steroid hormone; is a cellular response to lipid
Child terms with annotated genes: steroid hormone receptor signaling pathway (65); cellular response to corticosteroid stimulus (81); cellular response to progesterone stimulus (5)
Aspect: biological process
Evidence codes: IDA direct assay; IEA electronic annotation; IMP mutant phenotype; ISO sequence orthology; ISS sequence or structural similarity

Genes annotated directly (10):
- Npc1 (NPC intracellular cholesterol transporter 1): acts upstream of or within, IDA PMID:10787428
- Atp1a2 (ATPase, Na+/K+ transporting, alpha 2 polypeptide): involved in, IDA (has input ouabain) PMID:16243970; ISO; IEA
- Nkx3-1 (NK3 homeobox 1): involved in, ISS; IEA; ISO
- Ube2l3 (ubiquitin-conjugating enzyme E2L 3): involved in, ISS
- Uri1 (URI1, prefoldin-like chaperone): involved in, ISS; IEA; ISO
- Jak2 (Janus kinase 2): involved in, IEA
- Mgarp (mitochondria localized glutamic acid rich protein): involved in, IMP PMID:20107910
- Tfpi (tissue factor pathway inhibitor): involved in, IEA
- Sva (seminal vesicle antigen): acts upstream of or within, IDA (occurs in seminal vesicle) PMID:11723121
- Adtrp (androgen dependent TFPI regulating protein): involved in, IEA

Genes annotated directly: involved in, IEA; ISO (4):
Ar, Atp1a1, Med1, Nr3c1

Further genes annotated to more specific terms (137):
AA986860, Abhd2, Acod1, Agtr1a, Agtr1b, Agtr2, Ahr, Anxa1, Aqp1, Ass1, Atp5f1a, Bmp4, Calcoco1, Carm1, Casp9, Ccdc62, Ccl2, Cflar, Cpe, Crh, Cst11, Daxx, Ddit4, Ddx17, Ddx5,
Dnaja1, Edn1, Eif4e, Eif4ebp1, Ephx1, Errfi1, Esr1, Esr2, Esrra, Esrrb, Esrrg, Etnppl, Fam107a, Fbxo32, Fkbp4, Foxo1, Foxo3, Gdnf, Gper1, Gsk3a, Gsk3b, Gstp1, Hcn2, Hdac2, Hmgcs2,
Hnrnpu, Ifnb1, Il17a, Isl1, Kdm3a, Kdm4c, Klf9, Mettl21c, Mir155, Mir21a, Mstn, mt-Nd3, Myod1, Ncoa1, Nedd4, Neurod1, Npas4, Nr3c2, Or51e2, Padi2, Paqr7, Paqr8, Park7, Pck1, Pck2,
Pde3a, Pgr, Phb1, Pias2, Pou4f2, Ppara, Ppargc1b, Psmc3ip, Ptges3, Rbfox2, Rest, Rhoa, Rpl32, Rps6kb1, Rwdd1, Rxra, Rxrb, Rxrg, Safb, Scgb2a2, Scnn1a, Scnn1b, Scnn1g, Serpinf1, Sgk1,
Smyd3, Sox10, Src, Sstr2, Sstr4, Sstr5, Star, Stc1, Taf7, Tbx2, Tgfb1, Tmf1, Trerf1, Trim63, Trip4, Ube3a, Ubr5, Ugt1a1, Ugt1a2, Ugt1a6a, Ugt1a6b, Ugt1a7c, Ugt1a8, Ugt1a9, Usp8,
Vdr, Vps54, Wbp2, Ywhah, Zdhhc7, Zfp36, Zfp36l1, Zfp36l2, Zfp747, Zfp747l1, Zfp764, Zmiz1
